Set: metabolismrelated
Species: Homo sapiens
Database: Harmonizome dataset GeneRIF Biological Term Annotations
Set type: biological term
Association: gene-biological term associations from literature-supported statements describing functions of genes
Measurement: association by literature curation

Genes (19):
MIR1228, ADH1C, CYP1B1, CYP2E1, VEGFA, SLC40A1, HIF1A, ADH1B, ALDH2, HSD17B2, SULT2B1, ARNT, CDH1, GNL3, BCO1, CNR1, HAMP, C3, FGF23
